Disease: X-linked intellectual developmental disorder 109
Species: Rattus norvegicus
Database: Alliance of Genome Resources disease annotations
Description: A syndromic X-linked intellectual disability characterized by mildly to moderately impaired intellectual development associated with learning difficulties, communication deficits, attention problems, hyperactivity, and autistic behavior and that has material basis in disruption of the FMR2 gene (AFF2), either by expansion of a CCG repeat in the 5-prime untranslated region or by deletion.
Identifier: DOID:0080984
Synonyms: AFF2-related condition; fragile site on chromosome Xq28; fragile XE syndrome; FRAXE; FRAXE mental retardation syndrome; FRAXE syndrome
Parent terms: is a syndromic X-linked intellectual disability; is a X-linked recessive disease; is a fragile X syndrome
Evidence codes: IEA electronic annotation

Associated genes (1):
- Aff2 (ALF transcription elongation factor 2): implicated via orthology, IEA based on AFF2 (Hsa)
